Dilated Third Ventricle MP:0000827
Mus musculus, Enrichr library MGI Mammalian Phenotype Level 4 2024

Set type: genes associated with a phenotype
Resource: http://www.informatics.jax.org/

Genes (33):
- Ncoa6 (nuclear receptor coactivator 6)
- Napa (N-ethylmaleimide sensitive fusion protein attachment protein alpha)
- Nek1 (NIMA (never in mitosis gene a)-related expressed kinase 1)
- Emx2 (empty spiracles homeobox 2)
- Hsf1 (heat shock factor 1)
- Nfix (nuclear factor I/X)
- Msx1 (msh homeobox 1)
- Ccdc39 (coiled-coil domain containing 39)
- Ncor1 (nuclear receptor co-repressor 1)
- Nme7 (NME/NM23 family member 7)
- E2f5 (E2F transcription factor 5)
- Cep55 (centrosomal protein 55)
- Celsr2 (cadherin, EGF LAG seven-pass G-type receptor 2)
- Spag6 (sperm associated antigen 6)
- Dhcr7 (7-dehydrocholesterol reductase)
- Mcidas (multiciliate differentiation and DNA synthesis associated cell cycle protein)
- Pkd1 (polycystin 1, transient receptor potential channel interacting)
- Ulk4 (unc-51-like kinase 4)
- Fzd3 (frizzled class receptor 3)
- Gmnc (geminin coiled-coil domain containing)
- Rnd3 (Rho family GTPase 3)
- Kif6 (kinesin family member 6)
- Cfap43 (cilia and flagella associated protein 43)
- Myh10 (myosin, heavy polypeptide 10, non-muscle)
- Dscam (DS cell adhesion molecule)
- Pfdn5 (prefoldin 5)
- Ophn1 (oligophrenin 1)
- Nfia (nuclear factor I/A)
- Mboat7 (membrane bound O-acyltransferase domain containing 7)
- Chd7 (chromodomain helicase DNA binding protein 7)
- Zic5 (zinc finger protein of the cerebellum 5)
- Hsf2 (heat shock factor 2)
- Col18a1 (collagen, type XVIII, alpha 1)
